Organism: Homo sapiens
Source: TargetScanHuman 8.0
Method: default predictions from seed matches in 3' UTRs; a lower score predicts stronger repression

Cumulative weighted context++ score -0.4 or lower (2):
ZNF667, ZNF629

Score from -0.4 to -0.2 (17):
- AC000003.2
- CALN1 (calneuron 1)
- CD40LG (CD40 ligand)
- DESI1 (desumoylating isopeptidase 1)
- HMGN2 (high mobility group nucleosomal binding domain 2)
- JOSD1 (Josephin domain containing 1)
- KRABD4 (KRAB domain containing 4)
- PWP1 (PWP1 homolog, endonuclein)
- RFESD (Rieske Fe-S domain containing)
- SERBP1 (SERPINE1 mRNA binding protein 1)
- SOCS6 (suppressor of cytokine signaling 6)
- STRN3 (striatin 3)
- TBC1D15 (TBC1 domain family member 15)
- TCERG1 (transcription elongation regulator 1)
- ZBTB20 (zinc finger and BTB domain containing 20)
- ZNF286B (zinc finger protein 286B (pseudogene))
- ZNF394 (zinc finger protein 394)

Score weaker than -0.2, or not scored (53):
- OTP (orthopedia homeobox)
- FKBP4 (FKBP prolyl isomerase 4)
- RABL3 (RAB, member of RAS oncogene family like 3)
- ITGA9 (integrin subunit alpha 9)
- ZFP69B (ZFP69 zinc finger protein B)
- ACTRT3 (actin related protein T3)
- COL4A4 (collagen type IV alpha 4 chain)
- PTGIS (prostaglandin I2 synthase)
- MSL2 (MSL complex subunit 2)
- TNPO1 (transportin 1)
- SNX11 (sorting nexin 11)
- ZNRF3 (zinc and ring finger 3)
- MED29 (mediator complex subunit 29)
- PARVA (parvin alpha)
- ACOT13 (acyl-CoA thioesterase 13)
- LYSET (lysosomal enzyme trafficking factor)
- ARIH1 (ariadne RBR E3 ubiquitin protein ligase 1)
- AHCY (adenosylhomocysteinase)
- GRIN2B (glutamate ionotropic receptor NMDA type subunit 2B)
- SENP5 (SUMO specific peptidase 5)
- LHX6 (LIM homeobox 6)
- PTEN (phosphatase and tensin homolog)
- SCUBE3 (signal peptide, CUB domain and EGF like domain containing 3)
- PRKCA (protein kinase C alpha)
- NIBAN1 (niban apoptosis regulator 1)
- DCPS (decapping enzyme, scavenger)
- CRACD (capping protein inhibiting regulator of actin dynamics)
- TENT5C (terminal nucleotidyltransferase 5C)
- CNDP1 (carnosine dipeptidase 1)
- MTHFD1L (methylenetetrahydrofolate dehydrogenase (NADP+ dependent) 1 like)
- APEX1 (apurinic/apyrimidinic endodeoxyribonuclease 1)
- VTI1B (vesicle transport through interaction with t-SNAREs 1B)
- WASF3 (WASP family member 3)
- SLC16A13 (solute carrier family 16 member 13)
- DVL3 (dishevelled segment polarity protein 3)
- C20orf144 (chromosome 20 open reading frame 144)
- KCTD21 (potassium channel tetramerization domain containing 21)
- FAT2 (FAT atypical cadherin 2)
- RTN4RL1 (reticulon 4 receptor like 1)
- SOX4 (SRY-box transcription factor 4)
- KCTD10 (potassium channel tetramerization domain containing 10)
- SHOC2 (SHOC2 leucine rich repeat scaffold protein)
- SIK2 (salt inducible kinase 2)
- ANKRD23 (ankyrin repeat domain 23)
- MAPKAPK2 (MAPK activated protein kinase 2)
- AGAP2 (ArfGAP with GTPase domain, ankyrin repeat and PH domain 2)
- GLI3 (GLI family zinc finger 3)
- NME1 (NME/NM23 nucleoside diphosphate kinase 1)
- NLGN2 (neuroligin 2)
- TMED7 (transmembrane p24 trafficking protein 7)
- PRPF4 (pre-mRNA splicing tri-snRNP complex factor PRPF4)
- ONECUT2 (one cut homeobox 2)
- ZRSR2P1 (ZRSR2 pseudogene 1)

microRNA family: miR-296-3p (seed AGGGUUG)
Members: hsa-miR-296-3p GAGGGUUGGGUGGAGGCUCUCC
